Organism: Homo sapiens
Source: ChEA3 tissue library, prostate
Content: genes co-expressed with the factor in samples of this tissue

Co-expressed genes (300):
ALOX15, SHMT1, LRFN1, MESP2, GSC, CHCHD10, RTN4RL2, WNT10B, NUDT19, ALDH1B1, JPT1, RMI1, MPP2, PNPO, TMEM97, ZNF232, SFXN1, STXBP5L, FADS2, HNRNPF, ARHGAP19, EN2, PRPS1, RPL22L1, GSR,
SEPTIN3, NEIL2, DLAT, DUSP9, C1QBP, GPI, ETV2, RGS9BP, PRDM12, YWHAE, EID1, ELAVL1, DHFR, GRK1, NUP88, FAM86JP, NIPSNAP1, SMIM45, GAMT, ME1, CLDND2, ZNF511, TLE6, GTF2A1, SNAP29,
PIGW, CSAG1, HASPIN, CCDC106, DLL3, STK32C, ARHGEF26, SLC25A10, PIERCE1, TAF5, NETO1, MRPS27, YWHAG, MTCH2, NUSAP1, MDH2, COX5A, TP53, TRUB1, CYREN, MLX, ACOT2, MAGEA6, PODXL2, LRRC58,
GPAM, TUBB, SEPHS1, USP2, GAL, LMNB1, RDM1, MAGEF1, RP11-564D11.3, SIGMAR1, ABCD1, MAGEA2, RP5-1028K7.3, MIEF1, ATP5F1B, TSR1, EMC6, TTLL12, ABCC6P2, SLC25A11, PRKACB, E2F3, ZNF883, TUBG1, FOXRED2,
FZD9, CPSF2, WRAP53, AP1S1, PTGES3, DDT, CCT6A, SMKR1, FOXM1, TDP1, RPA1, PNMA6A, TMX2, EEF1A2, TUBB8B, RFC3, MTHFD1, MAGEA3, TIMELESS, CMBL, CDCA2, FAM174C, UQCRFS1, ZP3, YIF1B,
ECH1, CLDN23, REPIN1, TAFA4, CS, TOMM22, LRFN2, MRPL37, MBLAC2, NDUFB10, AP002414.1, XPOT, PDCD2L, F12, GINS1, SLC39A8, HMBS, ODAD3, ATIC, COA4, P3H4, DOLK, CCNE1, GALR2, AIF1L,
HNRNPL, PCCB, NUDT16L2P, EPOP, PDX1, AIFM1, TCP1, SLC39A3, UBE3C, DLD, FRAT2, TLCD1, PPAT, SYCE2, DDX28, SCML2, PET117, RNF26, EIF4A1, VDAC1, PAICS, SLC27A2, CNOT7, PAK4, POLRMTP1,
CLPP, ECHS1, DNMT3B, FARSA, PDXP, CDC123, RAD23B, MMP15, ADGRL1, SKA3, RUVBL1, JPT2, POLD2, EIF4G1, MID1IP1, FECH, SLC25A15, MRPL4, LEO1, CCDC117, KPNA2, FBXO45, COL26A1, MCM10, LYSMD2,
TTYH2, RSPH14, OIP5, DIRAS1, NETO2, RCC1L, TICRR, ATP4B, WSB2, IFNL3P1, CDCA3, ELL3, CDK5, SMG8, AIMP2, EID2, MPDU1, UBE2T, GTF2E1, NLN, KARS1, MRPS16, PPIA, MAGEA12, VARS1,
PYCR1, MTFR2, DCLRE1A, AHSA1, APEX1, ADAM11, MRPL40, PRMT6, MAK16, MRPS12, ISOC2, OXLD1, XPO7, ABCB6, MRPL58, FIGNL1, DSCC1, GAS2L1, SHBG, SMIM13, MCAT, CCDC177, TYMS, THAP10, MRPL12,
PACSIN1, ALKBH5, DDIAS, ZBTB45, RCC1, SAC3D1, RAB19, TIPIN, SPAG5, CCT8, MRPL45, RNF6, MME, RP11-467L19.11, MRPL16, PSME3, TACC3, NT5C3B, FBXO28, MARS2, NSMCE3, CSAG3, FAM81A, ZNF391, ZNF239,
CBX2, TMEM106C, EFNA2, CACYBP, IL17D, FANCI, PDHX, IGHV1OR15-6, RAB3A, NOLC1, DEGS1, CENPQ, HPR, TIMM23, HSP90AB1, CENPA, NDUFB4, PA2G4, EIF4H, MRPL3, RCN2, ERCC6L, RP11-61N20.3, POLE3, MRPL17

Transcription factor: LHX2 (LIM homeobox 2)
